Epileptic encephalopathy Lennox-Gastaut type
Homo sapiens, Enrichr library Rare Diseases GeneRIF Gene Lists

Set type: genes associated with a disease
Resource: https://www.ncbi.nlm.nih.gov/gene/about-generif

Genes (14):
ARX, CDK5, CDKL5, COL18A1, DNM1, KPNA7, MT-ND1, PPP3CA, RARS2, RMND1, SCN1A, ST3GAL3, STXBP1, WDR45
